Gene list: Whole Blood Male 30-39
Species: Homo sapiens
Database: Enrichr library GTEx Tissues V8 2023
Set type: genes expressed above or below average in a tissue or tissue sample
Resource: https://gtexportal.org/home/

Up-regulated or higher (100):
P2RY13 TMEM71 S1PR4 MEFV ALOX5AP SIRPB1 FCER1G ARL11 FUT7 CSF3R BST1 CFP LAT2 MSRB1 FPR1 PRAM1 RGS19 R3HDM4 XPO6 GPSM3 C19orf38 ARHGDIB MYD88 RASGRP4 JAML
AQP9 ZDHHC18 CYBA DOK3 RIN3 ADGRE3 TIPE2 PADI4 ABTB1 SIGLEC5 FGR LILRB2 AOAH VAV1 CDA SLC12A9 LILRA1 IL17RA LILRA5 CEACAM4 LILRA2 C16orf54 HCK DPEP2 GCA
ALOX5 TREML4 LILRA6 VSIR SLC25A37 TNFRSF10C MYO1F VSTM1 CYTH4 NFAM1 CEACAM3 TLR5 ICAM3 IL18RAP GMIP TYROBP SIRPB2 NFE2 PLBD1 SIGLEC9 PSTPIP1 FCGR2A BIN2 ITGAM EVI2B
HRH2 SELL GPR141 NCF1 GLT1D1 NCF2 LY6G6F NLRP12 SELPLG TBXAS1 MNDA C5AR2 RPS6KA1 FGD3 FRAT2 TUBB1 TLR8 GRK6 ADGRG3 CLEC4E ADAM8 OSCAR TREML1 PGLYRP1 NLRC4
